Organism: Homo sapiens
Source: Rat Genome Database disease ontology annotations
Evidence codes: IAGP association of genotype and phenotype

Genes annotated directly (9):
- DLST (dihydrolipoamide S-succinyltransferase): IAGP from ClinVar PMID:25741868
- MAX (MYC associated transcriptional regulator X): IAGP from ClinVar PMID:21685915; IAGP from ClinVar PMID:22452945; IAGP from ClinVar PMID:25741868; 1 more
- SDHA (succinate dehydrogenase complex flavoprotein subunit A): IAGP from ClinVar; IAGP from ClinVar PMID:11423010; IAGP from ClinVar PMID:17376234; 4 more
- SDHAF2 (succinate dehydrogenase complex assembly factor 2): IAGP from ClinVar; IAGP from ClinVar PMID:16199547; IAGP from ClinVar PMID:17576681; 6 more
- SDHB (succinate dehydrogenase complex iron sulfur subunit B): IAGP from ClinVar; IAGP from ClinVar PMID:12000816; IAGP from ClinVar PMID:12618761; 21 more
- SDHC (succinate dehydrogenase complex subunit C): IAGP from ClinVar; IAGP from ClinVar PMID:12658451; IAGP from ClinVar PMID:15989954; 6 more
- SDHD (succinate dehydrogenase complex subunit D): IAGP from ClinVar; IAGP from ClinVar PMID:11391796; IAGP from ClinVar PMID:15331017; 8 more
- TMEM127 (transmembrane protein 127): IAGP from ClinVar PMID:20154675; IAGP from ClinVar PMID:21156949; IAGP from ClinVar PMID:25741868; 3 more
- VHL (von Hippel-Lindau tumor suppressor): IAGP from ClinVar PMID:12624160

Further genes annotated to more specific terms (58):
AFG3L2, ALS2, APEH, B9D1, CACNA1D, CARTPT, CCDC30, CDC27, CDK5RAP2, CDK5RAP3, COA8, COX15, CSDE1, CSTF1, DDX19A, EIF3E, ENOX2, FEM1B, GANAB, GMPR, HES1, HSP90AA1, IDE, LIPJ, MALT1,
MIER2, MTM1, NSMCE4A, PCYOX1, PEX3, PHC3, PIK3C2A, PIP4K2B, POU2F1, PRKAR1A, PSME4, PTK6, PTPRD, RARS2, RIOK1, RIOX2, RSRC2, SAMD15, SIRT6, SLC25A11, STK40, TFR2, TMEM208, TP53BP1, TRIM31,
TSGA10, TSGA13, USP9X, VEZT, VSIG4, XPOT, ZMYND11, ZNF37A

Disease: Hereditary Paraganglioma-Pheochromocytoma Syndromes
Identifier: DOID:9005607
Parent terms: is a paraganglioma; is a Hereditary Neoplastic Syndromes
Child terms with annotated genes: pheochromocytoma/paraganglioma syndrome 1 (58); pheochromocytoma/paraganglioma syndrome 2 (1); pheochromocytoma/paraganglioma syndrome 3 (2); pheochromocytoma/paraganglioma syndrome 4 (1); pheochromocytoma/paraganglioma syndrome 5 (2); pheochromocytoma/paraganglioma syndrome 6 (1); pheochromocytoma/paraganglioma syndrome 7 (1)
